Organism: Mus musculus
Source: MSigDB 2026.2.Mm, Mammalian Phenotype Ontology

Members (6):
Chd7 Cyp19a1 Fshr Gata5 Inhba Trp63

Gene set: MP_ABNORMAL_CLITORIS_SIZE
anomaly in the size of the small cylindrical erectile body located at the most anterior portion of the vulva
Exact source: MP:0009100
